Organism: Homo sapiens
Source: Harmonizome dataset HMDB Metabolites of Enzymes
Set type: metabolite
Association: protein-metabolite associations by manual literature curation
Measurement: association by literature curation

Genes (34):
APOA1, APOA4, APOA5, APOB, APOC3, APOE, CD36, CEL, CES1, CETP, CPT1A, CPT1B, CPT2, DGAT1, DGAT2, LIPA, LIPC, LIPE, LIPF, LIPG, LPL, MGLL, MOGAT1, MOGAT2, MOGAT3,
MTTP, P4HB, PLB1, PNLIP, PNLIPRP1, PNLIPRP2, PNPLA3, PNPLA4, SLC27A1

Set: TG(18:3(6Z,9Z,12Z)/18:4(6Z,9Z,12Z,15Z)/o-18:0)
Link: http://www.hmdb.ca/metabolites/HMDB53194
